Organism: Danio rerio
Source: ZFIN single-gene phenotypes, by affected structure or process
Aspect: biological process

Genes whose perturbation gives this phenotype (3):
- chrne (cholinergic receptor, nicotinic, epsilon): (amplitude) WT + MO1-chrne ZDB-PUB-110817-5
- ache (acetylcholinesterase (Yt blood group)): (increased duration) ache<tm205/tm205> ZDB-PUB-110817-5
- chrna1 (cholinergic receptor nicotinic alpha 1 subunit): (amplitude) WT + MO1-chrna1 ZDB-PUB-110817-5

Phenotype: synaptic transmission, cholinergic
The vesicular release of acetylcholine from a presynapse, across a chemical synapse, the subsequent activation of dopamine receptors at the postsynapse of a target cell (neuron, muscle, or secretory cell) and the effects of this activation on the postsynaptic membrane potential and ionic composition of the postsynaptic cytosol. This process encompasses both spontaneous and evoked release of neurotransmitter and all parts of synaptic vesicle exocytosis. Evoked transmission starts with the arrival of an action potential at the presynapse.
Identifier: GO:0007271
Synonyms: cholinergic synaptic transmission
Parent terms: is a chemical synaptic transmission
